# normal growth on tetrapeptide nitrogen source

Organism: Schizosaccharomyces pombe
Source: PomBase single-locus phenotype annotations

A vegetative cell population growth phenotype in which cells grow normally (i.e. indistinguishably from wild type) in a medium containing a tetrapeptide such as Leu-Ser-Lys-Leu as the nitrogen source.

Genes whose perturbation gives this phenotype (2):
- opt3 (OPT oligopeptide transporter family protein): opt3delta (deletion, cell growth assay) PMID:22226946
- pgt1 (plasma membrane glutathione transmembrane transporter Pgt1): pgt1delta (deletion, cell growth assay) PMID:22226946

Identifier: FYPO:0001579
Synonyms: normal cell population growth on tetrapeptide nitrogen source; normal vegetative cell population growth on tetrapeptide nitrogen source
Parent terms: is a normal vegetative cell population growth
